Tonsil-L1-Double Negative T
Homo sapiens, Enrichr library Azimuth 2023

Set type: marker genes of a cell type
Resource: https://azimuth.hubmapconsortium.org/

Genes (9):
- CAV1 (caveolin 1)
- CD5 (CD5 molecule)
- DTHD1 (death domain containing 1)
- FASLG (Fas ligand)
- IL19 (interleukin 19)
- LAYN (layilin)
- MIR4422HG (MIR4422 host gene)
- PRDM8 (PR/SET domain 8)
- PTPN3 (protein tyrosine phosphatase non-receptor type 3)
